systemic lupus erythematosus
Homo sapiens, Enrichr library OMIM Expanded

Set type: genes associated with a disease
Resource: http://www.omim.org/downloads

Genes (104):
- PTGIR (prostaglandin I2 receptor)
- FOS (Fos proto-oncogene, AP-1 transcription factor subunit)
- JAK2 (Janus kinase 2)
- NFKB1 (nuclear factor kappa B subunit 1)
- NHERF1 (NHERF family PDZ scaffold protein 1)
- GNAQ (G protein subunit alpha q)
- STAT3 (signal transducer and activator of transcription 3)
- IQGAP1 (IQ motif containing GTPase activating protein 1)
- LHB (luteinizing hormone subunit beta)
- SMAD1 (SMAD family member 1)
- PDCD1 (programmed cell death 1)
- SLEB8 (Systemic lupus erythematosus, susceptibility to, 8)
- VIPR1 (vasoactive intestinal peptide receptor 1)
- RELA (RELA proto-oncogene, NF-kB subunit)
- SLEB3 (systemic lupus erythematosus susceptibility 3)
- TREX1 (three prime repair exonuclease 1)
- GIPC1 (GIPC PDZ domain containing family member 1)
- ADCY1 (adenylate cyclase 1)
- CDX2 (caudal type homeobox 2)
- TFAP2A (transcription factor AP-2 alpha)
- PPP2CA (protein phosphatase 2 catalytic subunit alpha)
- ARHGEF4 (Rho guanine nucleotide exchange factor 4)
- CGA (glycoprotein hormones, alpha polypeptide)
- SLEB12 (Systemic lupus erythematosus, susceptibility to, 12)
- SLEB4 (systemic lupus erythematosus, susceptibility to, 4)
- CR1 (complement C3b/C4b receptor 1 (Knops blood group))
- ARNT (aryl hydrocarbon receptor nuclear translocator)
- PTK2 (protein tyrosine kinase 2)
- TSHR (thyroid stimulating hormone receptor)
- AXIN2 (axin 2)
- PTPRK (protein tyrosine phosphatase receptor type K)
- GNAI2 (G protein subunit alpha i2)
- C4A (complement C4A (Chido/Rodgers blood group))
- IGF1R (insulin like growth factor 1 receptor)
- OPRD1 (opioid receptor delta 1)
- SLEB5 (Systemic lupus erythematosus, susceptibility to, 5)
- ADRB2 (adrenoceptor beta 2)
- RGS18 (regulator of G protein signaling 18)
- FASLG (Fas ligand)
- HNF4A (hepatocyte nuclear factor 4 alpha)
- ADORA2A (adenosine A2a receptor)
- SLEN3 (systemic lupus erythematosus with nephritis 3)
- DRD2 (dopamine receptor D2)
- SLEH1 (systemic lupus erythematosus with hemolytic anemia 1)
- FCGR3A (Fc gamma receptor IIIa)
- THRA (thyroid hormone receptor alpha)
- MEN1 (menin 1)
- DRD1 (dopamine receptor D1)
- HNF1A (HNF1 homeobox A)
- ITGAM (integrin subunit alpha M)
- ADCY5 (adenylate cyclase 5)
- SLEN1 (systemic lupus erythematosus with nephritis 1)
- AIP (AHR interacting HSP90 co-chaperone)
- CEBPA (CCAAT enhancer binding protein alpha)
- EGFR (epidermal growth factor receptor)
- PTPRU (protein tyrosine phosphatase receptor type U)
- AKAP13 (A-kinase anchoring protein 13)
- SLEN2 (systemic lupus erythematosus with nephritis 2)
- TLR5 (toll like receptor 5)
- GNAS (GNAS complex locus)
- NCOR2 (nuclear receptor corepressor 2)
- CREBBP (CREB binding lysine acetyltransferase)
- CTBP1 (C-terminal binding protein 1)
- DNASE1 (deoxyribonuclease 1)
- CSNK2A2 (casein kinase 2 alpha 2)
- HSP90AA1 (heat shock protein 90 alpha family class A member 1)
- CRHR1 (corticotropin releasing hormone receptor 1)
- NR2F1 (nuclear receptor subfamily 2 group F member 1)
- LHCGR (luteinizing hormone/choriogonadotropin receptor)
- CAV1 (caveolin 1)
- TSHB (thyroid stimulating hormone subunit beta)
- BUB1 (BUB1 mitotic checkpoint serine/threonine kinase)
- APC (APC regulator of Wnt signaling pathway)
- AHR (aryl hydrocarbon receptor)
- POU2F1 (POU class 2 homeobox 1)
- HDAC2 (histone deacetylase 2)
- ADCY2 (adenylate cyclase 2)
- PIK3R1 (phosphoinositide-3-kinase regulatory subunit 1)
- CDK1 (cyclin dependent kinase 1)
- CXCR2 (C-X-C motif chemokine receptor 2)
- SLEB7 (Systemic lupus erythematosus, susceptibility to, 7)
- PPARA (peroxisome proliferator activated receptor alpha)
- CD4 (CD4 molecule)
- GTF2B (general transcription factor IIB)
- CREB1 (cAMP responsive element binding protein 1)
- HNF1B (HNF1 homeobox B)
- PLAG1 (PLAG1 zinc finger)
- IRF5 (interferon regulatory factor 5)
- CSNK2A1 (casein kinase 2 alpha 1)
- KPNA2 (karyopherin subunit alpha 2)
- SLEB13 (Systemic lupus erythematosus, susceptibility to, 13)
- PRKACA (protein kinase cAMP-activated catalytic subunit alpha)
- CTNNB1 (catenin beta 1)
- FCGR2B (Fc gamma receptor IIb)
- EP300 (EP300 lysine acetyltransferase)
- CCND1 (cyclin D1)
- PTPN22 (protein tyrosine phosphatase non-receptor type 22)
- STAT4 (signal transducer and activator of transcription 4)
- HMGA2 (high mobility group AT-hook 2)
- PTPN13 (protein tyrosine phosphatase non-receptor type 13)
- CAV3 (caveolin 3)
- CR2 (complement C3d receptor 2)
- JAK1 (Janus kinase 1)
- FUS (FUS DNA/RNA binding protein)
